Organism: Xenopus laevis
Source: Gene Ontology annotations
Aspect: biological process
Evidence codes: IMP mutant phenotype; ISS sequence or structural similarity

Genes annotated directly (2):
- rbm24.L (RNA binding motif protein 24 L homeolog): acts upstream of or within, IMP PMID:20977548
- rbm24.S (RNA binding motif protein 24 S homeolog): acts upstream of or within, ISS

Further genes annotated to more specific terms (3):
- atp11a.L (ATPase, class VI, type 11A L homeolog)
- mapk14.S (mitogen-activated protein kinase 14 S homeolog)
- atp11a.S (ATPase, class VI, type 11A S homeolog)

GO term: regulation of myotube differentiation
Any process that modulates the frequency, rate or extent of myotube differentiation. Myotube differentiation is the process in which a relatively unspecialized cell acquires specialized features of a myotube cell. Myotubes are multinucleated cells that are formed when proliferating myoblasts exit the cell cycle, differentiate and fuse.
Identifier: GO:0010830
Parent terms: is a regulation of striated muscle cell differentiation
Regulates: regulates myotube differentiation
Child terms with annotated genes: positive regulation of myotube differentiation (5); regulation of skeletal muscle fiber differentiation (2)
